cerebellofaciodental syndrome
Caenorhabditis elegans, Alliance of Genome Resources disease annotations

A syndrome that is characterized by delayed development, intellectual disability, abnormal facial and dental findings, and cerebellar hypoplasia and that has material basis in homozygous or compound heterozygous mutation in the BRF1 gene on chromosome 14q32.

Identifier: DOID:0080898
Synonyms: BRF1-RELATED CONDITION; cerebellar-facial-dental syndrome; CFDS
Parent terms: is a autosomal recessive disease; is a cerebellar ataxia; is a intellectual disability; is a tooth disease; is a syndrome; is a Facies; is a Developmental Disabilities
Evidence codes: IEA electronic annotation

Associated genes (1):
- brf-1 (B-related factor 1): implicated via orthology, IEA based on BRF1 (Hsa), BRF1 (Sce)
